Kinase: CLK4 (CDC like kinase 4)
Organism: Homo sapiens
Source: KEA3, prePPI library
Content: binding partners predicted by PrePPI

Interacting proteins (510):
CDK18, CCNT2, RPS6KA1, PRKAA1, PALS1, IWS1, ZRANB2, TNKS, DNAJA1, TAF1, MYLK, AGAP7P, EIF2AK3, EIF2AK1, CHD1, LIMK1, GRB2, BMX, PRKCZ, TNK2, TAOK1, IRAK3, CABLES1, RAD51, HSPD1,
SUMO1, COPB1, ANKRD13C, ATG16L1, CUL3, PPP1R12B, ITGB2, JMJD6, JAK1, FLT3, CCDC186, RPS6KA3, MAP3K11, ASB8, STAT5A, GRK2, VRK1, UBE2I, CDK17, CDK8, PIK3R4, CAMK1D, CLK4, DYRK1B, MAP4K1,
YWHAQ, PDGFRB, KRTAP10-9, TNKS2, PRKCH, HECTD1, TLK1, CSNK1E, EIF2AK2, CD80, CDC42BPA, PPP2CA, CUL5, AURKC, ANKRD50, MIER1, CDK5, TGFBR2, MAPK14, MFAP3, DAPK1, RBM5, HIPK3, CIT, MYO3A,
MAP3K7, AKT1, CUL1, CAMK1, CUL4B, SRSF11, CDC37, MAPK8, TAOK3, MOV10, PPP2R2B, RAB24, CAMKK1, CTR9, PPP2R1A, ANKRD12, DSTYK, RIPK1, PPP1CA, ULK1, STK38L, PRP4K, IL12A, ABL1, MARK3,
MAPK12, PHKG1, EPHA3, MAPK7, SRSF5, TRIB3, GHR, INVS, MTOR, TTC14, EIF2S1, ERN1, TRA2B, KSR1, MAP2K3, PRKAR1B, JUN, OXSR1, KPNA5, IL6ST, IRS1, SYK, RAPGEF6, HSP90AA1, FRK,
UBR5, PPP4C, PRKCQ, MAPK9, IL22RA2, AHCYL2, CLK3, BUD13, BUB1, LATS1, PNISR, CCNY, DYRK3, DLD, CNOT4, WNK1, MAP4K3, UBXN2B, DYRK1A, CAMK2G, APP, FLT1, SRPK3, PIM1, CDK7,
STK24, CSNK2A3, ANKRD36B, TLR4, MPHOSPH8, MAPK1, FGFR2, P4HA2, MAPK3, KRTAP10-3, USP47, PTK2, PDGFRA, MAP3K5, TRIM24, RAF1, CAPRIN1, STK11, MAP3K13, APC, RAD23B, ADNP, CSNK1G3, MAST3, STK25,
TRA2A, BMPR1B, BCR, ERRFI1, PRKCE, ANKRD10, CCND1, DHX15, DYRK4, HNRNPA2B1, SMG1, RPS6KA5, ATM, HDAC1, IBTK, PAK4, CDK13, TGFBR1, DNAJA2, KRTAP10-7, VRK2, PRKX, PLK3, AURKA, TNNI3K,
CSK, FRS2, RAD50, MAST1, TAF1D, NEK1, B2M, KRCC1, LYN, KAT2B, MAPK15, ITGB3, FEM1C, DAPK2, LRRK2, NEK9, MAP3K3, RNPC3, CABLES2, SNRK, IGF1R, MAP4K5, CCNL2, PRKAR2A, SGK3,
CHEK1, NSFL1C, CCNYL1, SIK1, ALK, PLK2, ACVR1B, TNIK, CDK5R1, EP300, SLK, ASB7, MAP3K2, ITGA5, CAMK2A, RBM34, MAPKAPK5, PRKAB1, ROR1, PRKD1, BLK, UBR1, RET, SREK1, YWHAH,
CCND3, CLK1, GARRE1, XPO5, KRTAP10-8, PAK2, EPHB2, RPS6KB1, ING4, GRK1, CDK19, ZDHHC17, MAP3K21, MIB1, NTRK3, CASK, ERBB2, MAPKAPK2, CREBBP, RGMA, CAV1, TTBK2, DDX3X, EXOC1, PLS3,
PKN2, MADD, PRKD2, PAN2, STAT1, PRKCB, GSK3A, ACVR1C, SRRM2, CDK9, PIK3R1, PPP1CB, ILK, FEM1A, GABPB1, YWHAB, TRIB1, AKT2, PRKCD, HIPK1, PKN3, KIT, KAT6A, SRSF2, PDGFB,
ERN2, TRPM7, UBL5, MATK, BRAF, MARK2, TAB2, SRPK2, CENPC, RASA4, CCNG1, MEX3B, CSNK2A2, ITK, PAK1, CAMKK2, PRKAR2B, FEM1B, RIOK2, KALRN, TLK2, GABPB2, CSNK1A1, MAP2K4, KSR2,
ERBB4, PAK3, MAP2K5, FER, SIK3, GSK3B, NUDT12, KPNA6, SKP1, ULK2, MAP3K4, BMPR2, MAPK11, CAD, DYRK2, GTF2A1, VCP, RPS6KA6, ZAP70, ABI2, PLEKHA3, SRPK1, DNAJA4, TRIM28, MAST2,
CDC42BPG, SRSF1, ANKRD36, OGT, ESYT2, RIPK2, IRAK1, NLK, HSPB2, GIN1, DZANK1, CUL2, ATP5F1B, MAP3K10, INSRR, PPP1R12A, AURKB, SUMO2, CDK1, ANKRD44, MAP3K8, TCP1, EIF2AK4, YWHAG, DDR2,
RAB6A, MAP3K1, MAP2K7, LMTK2, SRC, IRAK4, CHEK2, NEK8, SOCS1, NCOR1, TEC, CTNNB1, DAPK3, CAMK2B, ABL2, TBK1, PPP1CC, PIK3CA, PHIP, VRK3, CDK14, ARAF, CD81, MRE11, BMPR1A,
ATP5F1A, MAP3K12, SUB1, ULK4, PDPK1, KPNA1, STK17B, CLK2, YWHAZ, STK17A, TBCK, YWHAE, JAK2, ATP2C1, MKNK1, PRKDC, GRK5, HSPA4, RPS6KA4, PRKACA, IL31RA, MAP2K1, GRK4, BTK, CDKL5,
CSNK2A1, TYK2, NFKBIZ, FYN, PPP1R16A, ROCK1, HSP90AB1, HACE1, STK26, PTK2B, ANKRD49, C10orf88, ABI1, PRKCA, MMS19, PRKACB, PLK1, ANKRA2, PRKCI, PPP2R2A, PRKACG, SRSF4, MSANTD2, CSNK1D, EGFR,
NEK2, SGK2, CLASRP, DDR1, INSR, NBN, FES, STK4, CSNK1G2, NCK1, WEE1, SIRT1, PKN1, STK3, GTF2B, CDK11B, CCNT1, RNF181, MAD2L1, IKBKB, HCLS1, KIDINS220, HSPH1, RBM39, STK38,
MAP3K14, CCNB1, UHMK1, CREBZF, NAA16, UBR2, CUL4A, CAMK2D, LMTK3, CHUK, CWC25, TRIM23, CDK12, PIM2, LMTK1, IRS2, DOCK7, PPP2R2C, AKT3, RYK, TRAF6, CDKL3, ADIPOQ, MAPK6, JAK3,
MAP3K20, KAT6B, FGFR1, TRRAP, YES1, CD44, PHKG2, CDK2, MAP3K9, MAP2K6
